mRNA branch site recognition
Arabidopsis thaliana, Gene Ontology annotations

Recognition of the pre-mRNA branch site sequence by components of the assembling spliceosome.

Identifier: GO:0000348
Synonyms: nuclear mRNA branch site recognition
Parent terms: is a protein-RNA complex assembly; part of spliceosomal complex assembly
Aspect: biological process
Evidence codes: IEA electronic annotation

Genes annotated directly: involved in, IEA (5):
- AT2G04435 (ncRNA)
- U2.17 (ncRNA)
- U2.4 (ncRNA)
- AT5G09065 (ncRNA)
- U2.6 (ncRNA)
